Set: regulation of GTPase activity (GO:0043087)
Species: Caenorhabditis elegans
Database: WormEnrichr library Coexpression Predicted GO Biological Process 2018
Set type: genes predicted for the term from their co-expression with genes already linked to it

Genes (198):
fzr-1 lat-1 zoo-1 taf-6.2 ten-1 gex-2 lem-2 hecd-1 npp-14 fmi-1 che-3 cmtr-1 hgap-2 tbc-9 snrp-200 pole-1 unc-73 sin-3 syd-2 rbr-2 met-2 mep-1 tftc-1 rict-1 spt-5
lpd-3 src-1 unc-33 dpy-28 pat-3 ubr-5 chc-1 nhl-2 scc-3 sam-10 tam-1 wnk-1 hmp-2 jmjd-2 par-3 rpm-1 F10G7.10 vps-50 ZK524.4 phkb-1 mtm-3 sdc-3 zfp-1 lrp-2 let-765
chd-3 egl-27 math-33 dhc-1 xpo-1 T16G12.6 crb-1 hmr-1 srgp-1 pifk-1A let-526 taf-2 cam-1 snf-6 eel-1 sfa-1 him-1 atm-1 depd-5 spc-1 cpt-1 efa-6 emb-5 sax-2 pmr-1
nurf-1 zyg-9 cls-3 mel-11 magi-1 jac-1 daf-2 ttc-7 unc-16 sur-2 ptp-3 unc-71 npp-6 set-26 gcn-2 gap-2 csk-1 top-2 lin-5 sax-3 unc-40 nmy-2 lin-59 pfs-2 rgr-1
rin-1 hcp-1 M04F3.5 cnt-2 sma-1 top-3B unc-26 kin-4 tol-1 lin-38 sma-9 npp-8 pqe-1 icp-1 cbp-1 ani-1 cdh-3 set-16 gei-17 mab-20 apc-17 ints-1 let-711 sax-7 lrk-1
glp-1 sop-2 daf-15 scc-2 smk-1 hpo-11 cdh-4 ssl-1 nfi-1 par-4 syg-1 noca-1 sftb-1 ubq-1 vps-13D rga-4 gex-3 athp-2 lin-13 daf-1 soap-1 npp-10 sinh-1 npp-3 phf-10
vps-11 tlk-1 hmp-1 unc-44 gck-4 evl-14 dcap-2 crml-1 cpsf-1 arid-1 psme-4 cogc-1 dna-2 taf-1 spr-4 mcd-1 ceh-44 unc-34 apr-1 wve-1 vab-1 rbc-1 dhhc-8 npp-7 tra-2
smc-4 plx-1 ebax-1 ama-1 isw-1 lex-1 let-363 gap-3 mrck-1 prp-8 lin-36 spr-5 atg-9 afd-1 sel-2 vps-15 trr-1 coh-1 rrf-3 mel-28 unc-70 npp-21 pad-1
